# SMARCA4 (SWI/SNF related BAF chromatin remodeling complex subunit ATPase 4)

Organism: Homo sapiens
Source: ChIP-Atlas target genes
Method: ChIP-seq peaks within 1 kb of the transcription start site, averaged over public experiments; at most 1,000 genes are listed

Genes ranked by mean peak score (1000):
IQSEC3, SCRT2, MARCHF4, MTRNR2L8, GSN, MTRNR2L2, XYLB, DNAJC6, YJU2B, S100A2, SNAP25, CPLX2, BSN, LRRC37A3, SMPD3, CHGB, TMEM170A, TAF7, LATS1, RGS9, S100A8, RFFL, GBA1, CD58, TRIB1,
KCTD14, SMARCD2, HNRNPH1, HTR5A, CHRNB2, SH3GL3, BARHL1, STK40, CCDC92B, UNC80, LARP1, NBPF1, LRIG2, SLC25A45, RBM19, TRAPPC3, CHRM4, KIFBP, NBN, MCC, HPCA, KRT80, BFSP1, SUN1, SCG2,
ASNS, TAGLN2, ERCC1, LY6K, CALB1, RXRA, CPNE4, SRRM3, LMNA, BEST3, MBNL2, PLEKHG4, NIBAN2, KCNMA1, NFE2L2, NEBL, XKR7, MAPRE2, NPAS4, PTPN21, ZNF341, SPRED2, KCNK12, STAT6, PXYLP1,
GPR158, VGLL4, SPIRE2, GDAP1, CRH, ARPC3, TBC1D22A, CA13, CABLES2, KRT8, MTF2, VWC2L, IFRD1, ARL6IP1, HS1BP3, CEP15, MAP3K7CL, CTNNA1, NUF2, MAP7D1, SPATA12, ACVR1, KCNH6, AHCYL1, SLC44A2,
ISG20, PGBD5, RFX1, CYB5R4, FAM3C, ZNF217, STAT3, UNKL, RELT, EMP3, NME1-NME2, NME1, DAB1, RGS3, ZNF76, ASF1B, RAB37, AP3B2, CRABP2, PKD1L2, OMA1, CAMTA1, CEP126, MSANTD3, RUNDC3A,
HES3, HRH1, ASPHD1, LHFPL5, PKN3, NDST1, WDR74, ANK1, POLR3B, SH3BP4, TFAM, EEF1A1, PTPRN, PPIF, SEZ6L2, CNKSR3, TBC1D1, MATCAP2, POLR2J3, HRH3, RBM17, PAM, CASKIN2, CHD1L, TMEM181,
MAD2L1BP, SLC39A13, MRPS24, KCNT1, SRI, CXCL3, DNAJB2, SIRT4, P4HTM, ZBTB38, FGF1, STX16, KCNS2, RNF19A, HDAC7, ROCK2, CELF1, CRYBG1, VIM, ROBO3, AXL, SSBP2, NUAK1, PPRC1, DNMT3A,
TSEN54, OSMR, USP32, CREM, IL6R, SYTL2, DPY19L4, PRDM10, RPL10A, MAP2K3, NFKBIZ, SRXN1, DYNLT4, CCDC71L, OXR1, CTNNAL1, MED23, TNFRSF12A, GAREM1, RTN4, TMEM65, TDRD7, SPIDR, NCEH1, ADAM15,
MXRA8, TMEM9, ZNF3, CDC25B, PRKAG2, SVOP, NOTCH2NLC, RC3H1, EIF3C, RIN1, TUBB2A, MMP24, MEF2C, DUSP1, PPARD, LIMA1, DSTYK, ABCB10, CSRNP1, TRIQK, YIF1A, CXCL2, ATP6V1B2, GSTP1, CACNG2,
ZNF609, TLR6, ATL1, NFKBIA, DLX4, TMEM229B, ANKRD40, SSBP1, CREB5, SYP, SEC24B, SLC39A3, GOLGA7B, IPO13, ACYP2, ATXN7L1, GTPBP2, EPC1, CDC42SE1, OLFM2, HPD, ADGRG1, GCLM, SNX16, SEC14L1,
CAPN2, EML3, PPP6R1, BICDL1, FXYD2, SLC25A28, BAIAP2, PRDM11, POGLUT3, BNIP1, RILP, PLS1, HBQ1, DENND4B, NCOA3, CELF6, ROM1, SPECC1, NKIRAS1, SLC22A23, CCR7, SCAND1, PHACTR4, BTBD19, RRAS,
SLC30A5, SF3A3, ZYX, NRSN1, NOXA1, ANKRD46, ARL2, PPFIBP2, MGAT5B, SEPTIN9, TTL, RCAN1, BCAS1, VTA1, NMBR, ST3GAL5, MTHFR, INKA2, CLTB, CYTH1, TTC21B, PKIG, TMEM106C, KEAP1, F3,
COTL1, THEM6, MRPL38, E2F6, DNPEP, SLFN12, PSMD9, NOTCH2NLA, KMT5C, METTL2A, PEX5L, RTN2, NOLC1, ITGB2, KDM1A, ANKRD34C, ABCB6, ZNF786, EFR3A, ZNF185, STAT1, NEDD4, UTP3, MARCHF11, FRA10AC1,
WDR17, GBE1, TTC39A, ASAP1, RABGAP1L, PDXDC1, RPAP3, RBBP5, BNIP3L, MFSD6, TYSND1, HDAC9, ATXN7, RRM2B, SERPINB8, GPR3, ECT2, ADRM1, GPAT3, LATS2, PDE4DIP, MICALL2, MOB4, TCHP, PIP4P2,
GTF2H2C_2, BCAR1, SLC9A8, RCOR3, GTF2H2C, ZFAND4, RMDN1, CAPS2, ZBTB20, S100A13, CLCN6, HEXB, FBXO4, TNFRSF13C, ANKRD28, GDF5, ZSCAN31, DDX20, PTPRM, TPST1, NDUFAF6, MTMR6, TRIM67, RNFT1, SGMS2,
SEZ6, BCL2L13, PSMD6, VWA7, ABL2, SCG3, ZBTB45, STX7, GATAD2A, ANKHD1-EIF4EBP3, ANKHD1, PLEC, PCGF5, B4GALNT1, GPR6, SERTAD1, FAM227B, DTWD1, AGBL3, SERTAD2, TRIP6, ARID2, ADCK5, DRAM1, HIBADH,
PHF19, KANSL3, CCDC59, SPATC1L, ANKRD1, MDM2, KAT6A, GTF2IRD2B, FAAP20, TREX1, C18orf63, PTPN1, RASL11A, DCXR, NCOA4, PHF14, CYREN, RPN2, RBBP8NL, BACH1, TJP2, JMJD1C, PDE1C, RAI14, SPATA1,
GNG5, RPL6, AP5B1, ATP5MC2, TACC1, CCSER2, MICALL1, CD55, PPOX, ERBB3, CLTC, ELF1, DNAJC11, TRIM37, UNC13D, SPOP, NR4A1, ITPR2, AMZ2, RHBDD2, CHI3L2, SRF, BPTF, DENR, GADD45A,
CCDC63, CENPB, RGPD6, TRABD2B, IL18R1, TRIM65, DDX59, PFDN4, DDX18, DNMBP, MAPK8IP2, CCDC88A, RNF216, S100A16, PEX3, SYNRG, CYB561, CPLX1, TCAF2, JRK, IQSEC1, EPS8, ADAT2, ARNT, PDE4C,
GRIA2, IDE, REPIN1, PRUNE2, XPR1, BCAS4, IL4I1, CUX1, MAPK1IP1L, TRIM16L, DESI2, CYP1B1, OGDHL, STRIP2, MDM4, DST, COMMD2, RNF141, ADCY7, KCNH1, CIB2, SHROOM1, PKP4, CRKL, KPNA4,
N4BP2, FBXO46, ZNF706, MOB1B, PRKAB2, NUTM1, NOP10, CDC14B, SDE2, TBK1, IQCN, USP3, SGK3, CEP135, SPPL2A, CABP1, R3HCC1, KIF22, PALS1, TUT1, FAM217B, NPPB, RAD52, ZNF398, SRGAP1,
PTPN9, HECTD1, CYRIB, HEBP2, MRPL44, COMT, SMIM5, NFYC, OTUD3, INO80C, SLC45A3, LIMS1, B9D1, CUEDC1, KCNC1, EIF2D, CEP120, COQ2, ALDOA, SACK1D, GPHRB, PHTF1, PAXBP1, CDC73, MAST2,
CD63, RGPD5, ANLN, TEDC1, KCNIP3, LSM5, THOC3, FDX1, OCEL1, KCTD20, TBL1X, FKBP5, UIMC1, HOMER3, DGAT1, MACROD1, PCDH1, RMDN2, ITPRIP, GPSM3, PXT1, NOTCH2, DISP2, ANP32E, PTPN11,
XPOT, ZNF670, HLCS, MARCHF7, MARCHF2, RHOBTB2, ACOT7, STAG1, DRG2, POLDIP3, FGD4, KDM3A, SMAD3, NFAT5, AFG3L2, CHMP4B, GYG1, FA2H, NSG2, AKAP1, B3GALNT2, P2RX6, COQ8B, KDSR, MYADM,
TIMM22, NRL, CMTR2, SPAG9, MROH8, HNRNPD, DDX1, SLC24A1, GDPD5, TMEM144, DSTN, SRD5A3, RABGGTA, CLCC1, NUDT4B, FAM8A1, PARP3, DAGLB, BMERB1, ZNF282, PSMC4, RHBDF1, SMIM14, PDE2A, ZFYVE9,
PAFAH2, CLCN3, GNAI2, SLC33A2, SSNA1, ANAPC2, SYBU, LIMK1, HERC1, ZNF343, ACBD4, DHRS13, RRP9, RBM45, ANK2, CTXN2, CLVS1, SMAGP, INTS14, ZFP69B, SLC67A1, FKBP9, RNF7, MAFG, CD59,
PRR7, STMN3, RAB39A, SH3D19, SLC25A51, CIZ1, TRPC4AP, SYNC, PROS1, DHX8, RXFP3, THBS3, METTL2B, TP53I3, PARP4, NPAS1, RNF207, RASGRF1, TET3, GTF2H2, TARS3, POP7, CPT2, CBFA2T2, PTPN14,
ENOSF1, PPM1D, C17orf58, CDR2L, CLCF1, PCBD2, KATNBL1, TUFT1, PLK3, RGPD1, CLU, PTX3, GMIP, MED30, C16orf95, CYP19A1, LAMC1, ZFAND6, PHLDA3, CEP85L, SYPL1, XPC, LSM3, OARD1, RGPD2,
CASP7, TMBIM4, LAPTM5, CILK1, RASGRP3, RUVBL1, IL12A, ERLIN2, KCTD18, RGL2, USP2, TMEM71, KIFC3, ERN1, PSAP, ZNF474, BBS5, PDE4D, KDM3B, DCLRE1B, AP4B1, PLBD2, TAF3, ANKRD36, SYNJ1,
ZHX3, KLF2, GPHRA, PRMT2IP, HK1, ABHD2, JAK2, TP53BP2, ADAR, WNT2B, PSMA1, GABPB2, KIF1B, KLF4, TBPL1, IMMP2L, PPA2, THEM4, RAB3IP, TMEM267, COQ8A, MAP3K4, MATN2, RAB5IF, SLC35E2A,
TMPPE, GLB1, GORASP2, CDK5RAP3, AARS2, GATM, ATAD2B, SDCBP, REEP5, AHI1, AGK, ABI1, ESYT2, TMEM256, MMAA, ATP2C1, HILPDA, NCBP3, LSM6, ARSG, TADA1, DECR1, VARS2, KIAA0319, IRF9,
CAP2, GPCPD1, APPBP2, MAST1, PFKFB3, RNF213, ETS1, TTLL4, SMIM8, SLC35E2B, ZNF746, APP, ODR4, ERAP1, USP54, AVPI1, KANSL1, SIRT5, STXBP5L, PTK6, LACTB2, KLHL12, ZNF337, PARD6B, PSMD3,
PRKAB1, LRRC37B, CARM1, GATAD1, RPRD1A, TMBIM1, ADARB1, STK3, STX18, MRPL42, MIDEAS, ZCCHC3, UBE2L3, TMEM37, TPR, TCF12, CREB3L2, HSF2, TPK1, BIRC2, MAP1B, ABLIM1, AHCY, SLC25A24, KMT2C,
MRPS15, ZNF438, RASGRP1, ECH1, TMX4, CRYM, DNAJC25-GNG10, DNAJC25, MBNL1, TES, PRAME, EEF2K, TACC2, ACSL1, LRRC8B, RBPJ, TRIOBP, SLC66A3, TGFBR2, CCDC83, UBE4B, ZCCHC4, THOC1, ERMP1, GNAL,
LOC101928841, PHLDB1, OXTR, AMOTL2, SCAMP5, EIF4E, KMT2B, ZNF860, OSBPL10, ZNF862, TRAM2, SOCS5, ATP8B3, SAPCD2, PPFIA3, C19orf73, GPR39, NEURL2, CTSA, ARAP1, MAP4K5, AP5S1, ZNF687, TNPO1, ST7,
ATL2, DRC8, TEX10, FER, TBX2, SH2D5, BCAP29, CUTA, DNAJC1, TOR1AIP1, SLC3A2, METTL9, FXN, VPS4A, ZNF25, PPP1R3D, CAMKK1, RABGAP1, TDP2, ACOT13, LRRC59, TAP2, FNIP1, NECTIN1, GCFC2,
ARHGAP19, NUP107, PIGO, STAT5B, HIP1, TNFAIP3, TRIP4, ZNF318, REST, CALB2, ANKRD36C, CLIP1, EHBP1, PSORS1C1, NOTCH2NLB, TMOD3, ZNF451, DDI2, SNRPE, SLC41A2, SMARCA4, NFKBIE, SIKE1, RTF2, PYCR1,
CCN5, ID1, VPS36, TCF4, AMER3, KIAA1586, ORAI1, FADD, HDDC2, ARAP2, NAA50, TRNT1, CCDC12, AKT3, YTHDF2, SLC39A1, LRP10, RBMXL1, SYDE2, COQ10B, GPN3, FAM216A, TMIGD3, CAPZA2, ANKAR,
SYNJ2, PRNP, TNFAIP8, SLC9B1, MAN2A2, ATG16L1, MCCC1, NGLY1, ARL4A, SEMA4B, XXYLT1, RASSF5, ATF3, FAM110A, MEMO1, FH, MIA3, MPHOSPH6, DOP1B, RWDD3, CFAP276, PUM2, NUDT4, KLHDC8B, IBA57,
TPH2, NINJ2, TMEM44, TTLL12, PARK7, ABCD3, SLC12A4, SLC25A13, MYLIP, ZNF783, CCDC107, CCDC102B, MTHFD2L, COL6A1, PRDX1, GLRX2, FAM107B, ZNF778, GPR146, ANKRD39, RBIS, BAZ2A, NPTN, DENND3, QSOX2
